Organism: Candidozyma auris
Source: Gene Ontology annotations
Aspect: biological process
Evidence codes: IEA electronic annotation

Genes annotated directly: acts upstream of or within, IEA (8):
B9J08_000020, B9J08_001701, B9J08_001893, B9J08_003508, CJI97_000027, CJI97_002363, CJI97_002554, CJI97_003582

Further genes annotated to more specific terms (25):
CJI97_003218, CJI97_003821, CJI97_004329, CJI97_003739, B9J08_003728, CJI97_003705, CJI97_004371, CJI97_002521, CJI97_004018, B9J08_002350, CJI97_005012, B9J08_003632, CJI97_003446, B9J08_003664, CJI97_005432, CJI97_000809, CJI97_005321, CJI97_004438, CJI97_000275, CJI97_002911, CJI97_001356, B9J08_003371, CJI97_003210, B9J08_001875, CJI97_003857

GO term: ATP metabolic process
The chemical reactions and pathways involving ATP, adenosine triphosphate, a universally important coenzyme and enzyme regulator.
Identifier: GO:0046034
Synonyms: ATP metabolism
Parent terms: is a nucleoside triphosphate metabolic process; is a purine ribonucleotide metabolic process; is a purine ribonucleoside triphosphate metabolic process
Child terms with annotated genes: glycolytic process (15); ATP biosynthetic process (13)
